GO term: vesicle docking activity
Species: Mus musculus
Database: Gene Ontology annotations
Description: The binding activity of a protein that directly mediates the stable attachment of a transport vesicle to a target membrane, bringing the two membranes into close apposition.
Identifier: GO:0160321
Parent terms: is a membrane-membrane adaptor activity
Aspect: molecular function
Evidence codes: IEA electronic annotation; IGI genetic interaction; IMP mutant phenotype; ISO sequence orthology; ISS sequence or structural similarity

Genes annotated directly (8):
- Unc13b (unc-13 homolog B): enables, IGI with Unc13a PMID:19558619
- Tprg1l (transformation related protein 63 regulated 1 like): enables, IMP PMID:33431696
- Stx1b (syntaxin 1B): enables, IMP (occurs in chromaffin cell) PMID:18703708; IGI with Stx1a (occurs in hippocampal neuron) PMID:24133272; IMP (occurs in CA1 stratum radiatum) PMID:24587181
- Stxbp1 (syntaxin binding protein 1): enables, IMP PMID:11545717; IMP (occurs in chromaffin cell) PMID:18703708
- Syde1 (synapse defective 1, Rho GTPase, homolog 1 (C. elegans)): enables, IMP PMID:23791195
- Unc13a (unc-13 homolog A): enables, IGI with Unc13b PMID:19558619
- Ykt6 (YKT6 v-SNARE homolog (S. cerevisiae)): enables, IEA; ISO; ISS PMID:9211930
- Nrxn1 (neurexin I): enables, ISO

Shown not to apply (2):
- Unc13a : enables, IGI with Unc13b PMID:26575293
- Unc13b : enables, IGI with Unc13a PMID:26575293
